# intestine (part 7 of 9)

Organism: Caenorhabditis elegans
Source: WormBase anatomy annotations
Further genes annotated only to more specific terms: 619

A chain of very large cuboidal cells forming a wide central lumen in which food arrives from the posterior pharynx, is digested, and from which waste products proceed to the rectum.  Intestinal rings form in groups of two and four cells surrounding the common lumen; thus the epithelium is only one cell deep at any point, with neighboring cells firmly secured to their neighbors by apical adherens junctions.  These cells have very large nuclei and many large vacuoles, yolk granules, and other inclusions; the latter increase in number and electron density as the animal ages.

Genes expressed here, continued:
- shc-1: WBPaper00006525; WBPaper00032209; WBPaper00032241 | enriched, WBPaper00029359; WBPaper00040985; WBPaper00050990
- bus-2: partial, WBPaper00036131; WBPaper00037686
- klp-4: WBPaper00006525; WBPaper00041360 | enriched, WBPaper00051039
- K07E3.4: WBPaper00006525 | enriched, WBPaper00037950; WBPaper00051039
- scav-1: enriched, WBPaper00026980; WBPaper00037950; WBPaper00040985; 2 more
- sago-1: WBPaper00006525; WBPaper00065028
- mlc-5: WBPaper00006525 | enriched, WBPaper00026980; WBPaper00029359
- nhr-50: WBPaper00006525 | enriched, WBPaper00046338
- M04D5.3: enriched, WBPaper00026980; WBPaper00049334; WBPaper00050990; 1 more
- ftn-2: WBPaper00006525; WBPaper00028919; WBPaper00031227 | enriched, WBPaper00026980; WBPaper00029359; WBPaper00037950; 6 more

Genes expressed here: enriched, WBPaper00026980; WBPaper00051039 (40):
- aex-5 (Endoprotease aex-5)
- argn-1 (Arginase)
- arl-7 (pseudo)
- atf-4 (Transcription factor atf-4 homolog)
- B0280.2 (uncharacterized protein)
- bas-1 (Aromatic-L-amino-acid decarboxylase)
- C18B2.4 (GRAM domain-containing protein)
- C44B7.7 (gamma-glutamylcyclotransferase)
- cdc-50.B (Cell cycle control protein 50A)
- ddo-2 (D-aspartate oxidase 2)
- DH11.2 (F-box domain-containing protein)
- dhgd-1 (D-2-hydroxyglutarate dehydrogenase, mitochondrial)
- F07A11.4 (Ubiquitin carboxyl-terminal hydrolase;ubiquitinyl hydrolase 1)
- F22E5.8 (BTB domain-containing protein)
- F32D8.11 (uncharacterized protein)
- F40A3.1 (Conserved secreted protein)
- F56H9.2 (30S ribosomal protein S16;Venom peptide)
- fahd-1 (Oxaloacetate tautomerase fahd-1, mitochondrial)
- fbxa-15 (F-box domain-containing protein)
- fitm-2 (Acyl-coenzyme A diphosphatase FITM2)
- hif-1 (Hypoxia-inducible factor 1;PAS domain-containing protein)
- hpo-19 (NADH-cytochrome b5 reductase)
- K02C4.5 (FCH domain-containing protein)
- K08D10.14 (DUF7154 domain-containing protein)
- lact-2 (Beta-lactamase domain-containing protein 2)
- M79.2 (Phospholipid/glycerol acyltransferase domain-containing protein)
- math-27 (pseudo)
- mboa-3 (MBOAT family protein)
- mct-4 (MFS domain-containing protein;Major facilitator superfamily (MFS) profile domain-containing protein)
- nkb-3 (Sodium/potassium-transporting ATPase subunit beta;putative sodium/potassium-transporting ATPase subunit beta-3)
- obr-1 (Oxysterol-binding protein)
- psd-1 (Phosphatidylserine decarboxylase beta chain)
- rpl-23A.1 (Large ribosomal subunit protein uL23A)
- T03F7.7 (CRAL-TRIO domain-containing protein)
- T21G5.2 (uncharacterized protein)
- tbc-6 (Growth hormone-regulated TBC protein 6)
- W01A8.8 (DUF19 domain-containing protein)
- W04A4.6 (NFACT-R_1 domain-containing protein)
- Y38F2AR.12 (5-oxoprolinase;Hydantoinase B/oxoprolinase domain-containing protein)
- Y48G8AL.13 (TLC domain-containing protein)

Genes expressed here: WBPaper00004975 (8):
nlp-1 nlp-13 nlp-14 nlp-15 nlp-16 nlp-20 nlp-6 nlp-8

Genes expressed here: WBPaper00005281 (15):
- F26A3.5 (DDE_Tnp_1_7 domain-containing protein)
- F41C3.8 (MARVEL domain-containing protein)
- F45D11.14 (AAA domain-containing protein)
- F57C9.4 (C2H2-type domain-containing protein)
- lars-2 (leucine--tRNA ligase)
- M03C11.3 (PH domain-containing protein)
- mdt-28 (Coiled-coil domain-containing protein mdt-28)
- ndub-5 (NADH dehydrogenase)
- pinn-4 (Peptidyl-prolyl cis-trans isomerase)
- rars-2 (putative arginine--tRNA ligase, mitochondrial)
- rpl-5 (Large ribosomal subunit protein uL18)
- rplp-2.2 (Large ribosomal subunit protein P2)
- rsp-6 (putative splicing factor, arginine/serine-rich 6)
- snrp-200 (U5 small nuclear ribonucleoprotein 200 kDa helicase)
- Y116A8C.33 (WSN domain-containing protein;uncharacterized protein)

Genes expressed here: WBPaper00006525 | enriched, WBPaper00050990 (21):
- kel-3 (BTB domain-containing protein)
- C23G10.10 (uncharacterized protein)
- hinf-1 (C2H2-type domain-containing protein)
- ZK792.1 (Acid phosphatase-like protein 2)
- tkr-3 (G-protein coupled receptors family 1 profile domain-containing protein)
- vtip-1 (Vha Twelve Interacting Protein)
- hpo-27 (Maestro heat-like repeat-containing protein family member 1 homolog)
- ceh-93 (Homeobox domain-containing protein)
- best-13 (Bestrophin homolog 13)
- trpa-1 (Ion transport domain-containing protein;Transient receptor potential cation channel subfamily A member 1 homolog)
- clh-5 (Chloride channel protein)
- glc-4 (Glutamate-gated ChLoride channel)
- zig-5 (Zwei Ig domain protein zig-5)
- eif-2Bepsilon (Translation initiation factor eIF2B subunit epsilon)
- srh-15 (Serpentine Receptor, class H)
- glod-4 (Glyoxalase 1)
- srg-9 (Serpentine receptor class gamma-9)
- gck-4 (Protein kinase domain-containing protein)
- aex-3 (MAP kinase-activating death domain protein)
- stc-1 (Heat shock 70 kDa protein 13)
- acl-2 (1-acylglycerol-3-phosphate O-acyltransferase;Putative 1-acyl-sn-glycerol-3-phosphate acyltransferase acl-2)

Genes expressed here: WBPaper00006525 | enriched, WBPaper00029359 (117):
- abcf-2 (ABC transporter domain-containing protein)
- alh-7 (Succinate-semialdehyde dehydrogenase, mitochondrial)
- apb-3 (AP-3 complex subunit beta)
- ari-1.1 (E3 ubiquitin-protein ligase ari-1.1)
- ari-1.4 (Ariadne domain-containing protein;RBR-type E3 ubiquitin transferase)
- atx-3 (Ataxin-3 homolog)
- B0511.6 (ATP-dependent RNA helicase)
- C01F1.6 (Ankyrin repeat domain-containing protein)
- C04B4.2 (EF-hand domain-containing protein)
- C38H2.2 (Glycoprotein-N-acetylgalactosamine 3-beta-galactosyltransferase 1)
- cash-1 (Striatin N-terminal domain-containing protein)
- ccdc-55 (Nuclear speckle splicing regulatory protein 1 homolog)
- cdgs-1 (Phosphatidate cytidylyltransferase)
- ced-12 (Cell death abnormality protein 12)
- cex-2 (Calexcitin-2)
- cnt-2 (Arf-GAP with ANK repeat and PH domain-containing protein cnt-2)
- copd-1 (putative coatomer subunit delta)
- cox-6A (Cytochrome c oxidase subunit 6A, mitochondrial)
- cpb-3 (Cytoplasmic polyadenylation element-binding protein 3)
- ctsa-1.1 (Serine carboxypeptidase ctsa-1.1)
- cubn-1 (Cubilin homolog)
- cup-5 (Polycystin cation channel PKD1/PKD2 domain-containing protein)
- cye-1 (G1/S-specific cyclin-E)
- D2030.2 (ATP-dependent Clp protease ATP-binding subunit clpX-like, mitochondrial)
- dhs-19 (DeHydrogenases, Short chain)
- dnj-28 (J domain-containing protein)
- dohh-1 (Deoxyhypusine hydroxylase)
- dsh-2 (DiSHevelled related)
- dys-1 (Dystrophin;Dystrophin-1)
- egl-19 (Voltage-dependent L-type calcium channel subunit alpha)
- eif-6 (Eukaryotic translation initiation factor 6)
- ept-1 (EthanolaminePhosphoTransferase 1 homolog)
- F11A10.5 (Protein ST7 homolog)
- F26H9.5 (putative phosphoserine aminotransferase)
- F38E9.1 (PLCXc domain-containing protein)
- F53E10.1 (MOSC domain-containing protein)
- F53E4.1 (Kelch domain-containing protein 10;Kelch domain-containing protein 3)
- gldi-7 (Sodium/potassium-transporting ATPase subunit beta-1-interacting protein)
- gpa-7 (Guanine nucleotide-binding protein alpha-7 subunit)
- grd-12 (Ground-like domain-containing protein)
- grk-1 (G protein-coupled receptor kinase 1)
- gsp-1 (Serine/threonine-protein phosphatase PP1-alpha)
- gss-1 (Glutathione synthetase)
- his-64 (Histone H4)
- imph-1 (K Homology domain-containing protein)
- inx-9 (Innexin)
- jhdm-1 (JmjC domain-containing histone demethylation protein 1)
- K07B1.4 (Acyltransferase)
- lat-1 (Latrophilin-like protein 1)
- let-418 (Protein let-418)
- let-754 (Adenylate kinase)
- lias-1 (Lipoyl synthase, mitochondrial)
- lin-10 (Protein lin-10)
- lmbr-1 (LIMR family protein R05D3.2)
- M106.3 (Prostaglandin reductase 2)
- mab-21 (Protein male abnormal 21)
- magu-3 (Guanylate kinase-like domain-containing protein)
- mcm-3AP (PCI domain-containing protein)
- miro-1 (Mitochondrial Rho GTPase 1)
- mnp-1 (Matrix non-peptidase homolog 1)
- mrp-7 (Multidrug resistance protein mrp-7)
- mtm-5 (Myotubularin-related protein 5)
- ncl-1 (B box-type domain-containing protein;B-box type zinc finger protein ncl-1;RING-type E3 ubiquitin transferase)
- nlp-43 (Neuropeptide-Like Protein)
- noa-1 (G domain-containing protein)
- nprt-1 (Nicotinate phosphoribosyltransferase)
- nstp-2 (UDP-xylose and UDP-N-acetylglucosamine transporter)
- nte-1 (Patatin-like phospholipase domain-containing protein ZK370.4)
- ogdh-1 (2-oxoglutarate dehydrogenase, mitochondrial;oxoglutarate dehydrogenase (succinyl-transferring))
- pap-1 (Poly(A) polymerase)
- pde-2 (putative 3',5'-cyclic phosphodiesterase pde-2)
- peli-1 (Protein pellino)
- pgp-12 (P-GlycoProtein related)
- phdh-1 (D-3-phosphoglycerate dehydrogenase)
- pptr-1 (Serine/threonine-protein phosphatase 2A regulatory subunit pptr-1)
- prkl-1 (LIM zinc-binding domain-containing protein)
- R02F2.1 (Cyclin-like domain-containing protein)
- R166.2 (Cleft lip and palate transmembrane protein 1 homolog)
- R74.7 (Putative tRNA (cytidine(32)/guanosine(34)-2'-O)-methyltransferase)
- ragc-1 (Ras-related GTP-binding protein C)
- rnr-1 (Ribonucleoside-diphosphate reductase large subunit)
- rpn-5 (PCI domain-containing protein)
- rps-15A (Ribosomal Protein, Small subunit)
- rpt-2 (putative 26S proteasome regulatory subunit 4)
- sahd-1 (Deoxynucleoside triphosphate triphosphohydrolase sahd-1)
- sec-5 (Exocyst complex component 2)
- ser-7 (G-protein coupled receptors family 1 profile domain-containing protein)
- set-1 (Histone-lysine N-methyltransferase set-1;SET domain-containing protein)
- sftb-2 (PSP proline-rich domain-containing protein)
- sgt-1 (SGTA homodimerization domain-containing protein)
- smgl-1 (Neuroblastoma-amplified sequence)
- soc-2 (Leucine-rich repeat protein soc-2)
- spk-1 (Serine/threonine-protein kinase spk-1)
- spot-1 (Putative methyltransferase spot-1)
- srpa-68 (Signal recognition particle subunit SRP68)
- srxa-15 (G-protein coupled receptors family 1 profile domain-containing protein;G_PROTEIN_RECEP_F1_2 domain-containing protein)
- ssb-1 (Lupus La protein)
- sucg-1 (Succinate--CoA ligase)
- syf-3 (Pre-mRNA-splicing factor Syf1/CRNKL1-like C-terminal HAT-repeats domain-containing protein)
- syx-6 (Putative syntaxin 6)
- T23B12.6 (BTB domain-containing protein)
- T26C12.1 (2-hydroxyacyl-CoA lyase 2)
- T28D9.1 (uncharacterized protein)
- tgt-2 (Queuine tRNA-ribosyltransferase accessory subunit 2)
- ubc-1 (Ubiquitin-conjugating enzyme E2 1)
- unc-44 (AO66 ankyrin;Ankyrin-2;Trans-sialidase;UNC-44;ZU5 domain-containing protein)
- vps-54 (Vacuolar protein sorting-associated protein 54)
- xpc-1 (XPC (Xeroderma Pigmentosum group C) DNA repair gene homolog)
- xpo-3 (Exportin-T)
- Y110A7A.9 (WD repeat-containing protein 11;WD_REPEATS_REGION domain-containing protein)
- Y37E11B.5 (tRNA-dihydrouridine(47) synthase)
- Y48G10A.1 (S-formylglutathione hydrolase)
- Y50D7A.8 (PDZ domain-containing protein)
- Y55D9A.2 (G-patch domain-containing protein)
- Y82E9BR.14 (Glycolipid transfer protein domain-containing protein)
- ZC13.1 (RING-type domain-containing protein)
- ztf-16 (Zinc finger protein ztf-16)

Genes expressed here: WBPaper00006525 | enriched, WBPaper00026980 (65):
erd-2.1, hmg-1.2, ndab-1, cct-1, znf-593, dnj-9, mrps-17, R12E2.13, cdk-12, gipc-1, rps-23, ced-4, ugt-8, mdt-6, slc-25A42, pars-2, ostd-1, mask-1, idha-1, F35G12.12, alh-10, hmg-11, F26F4.6, smo-1, spt-5,
unc-116, gck-2, pkn-1, rpl-28, tes-1, chpf-1, K12H4.5, snr-5, chil-10, grd-8, B0285.3, W08F4.3, lin-24, bltp-2, cra-1, dnj-11, nduf-9, cerk-1, vdac-1, rrf-3, sin-3, mif-3, rps-21, tomm-7, lbp-1,
enol-1, hsb-1, ttc-4, grl-7, ggtb-1, vps-37, T28C6.7, rps-27, ndua-5, hda-1, ubc-20, F45F2.9, acs-20, Y41D4A.4, rps-14

Genes expressed here: WBPaper00006525 (446):
ubc-14, mdt-8, srt-26, T09B4.8, srz-13, fzo-1, frm-4, ham-3, C18F10.7, pgm-1, larp-1, rom-1, cfim-1, sru-38, haly-1, C32F10.8, srab-15, F36D4.5, flp-5, srg-33, ndua-12, epc-1, rgr-1, mtr-4, grl-24,
rpn-9, R05G6.1, T09F3.2, srz-74, tlk-1, top-3B, pif-1, F10E7.5, let-653, R13H7.2, sel-9, sre-6, gly-3, ceh-51, sre-44, dock-11, bli-4, lonp-1, F09G2.8, sre-29, srab-23, tbcd-1, gpx-5, tbh-1, kars-1,
pcca-1, trx-4, his-44, sru-31, nhr-30, T22D1.3, pld-1, srg-7, nhr-148, mrp-6, F11F1.1, grd-14, gale-1, rsp-8, sri-34, amt-3, sra-36, scd-2, lron-5, Y32G9A.13, isp-1, abts-2, C07G3.10, atp-3, acl-14,
srx-9, nas-12, ZK858.6, gpa-10, cpt-1, sra-23, vps-8, metl-1, Y59C2A.2, gpa-6, R02E12.4, srt-65, twk-6, Y54F10AL.1, sams-3, frl-1, C50D2.2, tmem-120, sup-12, bath-15, his-61, lurp-1, grl-6, dgk-3, sra-39,
eif-3.E, mrp-2, lrp-2, ddr-2, tpa-1, npp-4, nrd-1, dyf-5, lev-9, paa-1, sre-24, cyp-14A3, ZK632.4, hpo-11, ZK287.1, srt-36, swan-2, F53B1.2, cul-5, bro-1, sra-11, prp-19, C09E7.8, map-2, mrpl-18,
ppk-2, pde-3, T23G5.2, amph-1, nol-6, E02D9.1, trmt-10C.2, srz-45, ceh-53, hlh-34, srp-9, Y76B12C.3, vbh-1, pinn-1, srb-10, dsh-1, sre-32, mnr-1, srt-27, npp-11, F47B7.2, sri-27, T04C9.1, sra-28, ttc-36,
C56G2.4, scav-3, egl-3, pifk-1B, F26A1.1, coq-3, rpl-32, unc-122, rfgp-2, sre-43, srb-16, tin-44, srb-3, C29G2.2, abce-1, srxa-3, sre-25, plp-1, impt-1, rplp-0, sre-16, gid-1, C08B6.8, F26A1.7, tbc-9,
let-92, srz-16, wdr-5.2, cln-3.2, C01G10.7, ZC317.1, ceh-86, R10F2.5, nex-4, srab-10, glna-2, bbs-1, sre-11, istr-1, ZK829.7, K06H7.7, pfn-3, srab-5, Y48C3A.1, srz-99, T22H9.1, pph-5, pad-1, nspd-9, C37C3.2,
ubxn-2, grl-3, ufd-3, tag-123, uaf-2, eif-3.H, sre-27, str-163, dsl-1, dcap-1, C23H4.6, srh-147, sre-4, marc-3, str-158, eif-3.L, sur-6, bath-41, grl-25, C50C3.5, C17H11.6, str-108, gtf-2H4, rpsa-1, gex-5,
riok-3, erfa-3, C25E10.12, F39H11.1, sru-17, srx-102, srg-8, srxa-6, sri-25, gipc-2, krr-1, K05D4.9, hum-1, zipt-17, sre-26, dnj-12, abts-1, zag-1, acl-8, sec-24.1, F54D8.6, lin-39, dlat-1, unc-77, npp-18,
C56G2.9, srxa-7, sox-3, dgk-4, Y19D10A.10, str-115, mac-1, srh-11, rfc-2, his-71, sra-29, C08F11.1, pbrm-1, sknr-1, Y43F4A.1, B0250.3, fhod-1, oct-1, arx-4, srt-68, pptr-2, rgs-9, bris-1, ZK1127.5, srab-9,
dpf-6, djr-1.2, cox-11, odr-8, kel-20, moc-1, srbc-58, fce-1, zip-8, tceb-3, Y45G12C.10, asfl-1, cit-1.2, ZK652.8, tbc-13, dhhc-6, srt-29, ser-5, rpb-2, rab-35, ubql-1, cel-1, srb-13, hlh-8, srx-108,
fdx-2, sre-42, vps-2, snf-5, W04B5.5, sre-7, K06H7.1, ppm-1.G, csn-5, tsg-101, toe-4, grl-1, srb-8, copa-1, sre-53, nhr-112, K07H8.2, C01G10.10, EGAP798.1, srb-12, usp-39, vha-13, slc-17.2, sre-18, cyk-4,
pals-26, prp-8, Y48A6B.8, anp-1, sre-31, pgp-7, unc-52, srab-25, gfat-1, cpsf-3, gdh-1, emb-5, cfim-2, eif-1.A, srab-7, Y75B8A.7, Y119D3B.14, cnep-1, ipla-6, srj-57, gspd-1, srt-8, sod-4, smg-6, nstp-10,
pole-1, abcf-1, ZK632.12, srz-94, unc-43, F23F1.5, siah-1, Y54G2A.18, abch-1, dhc-1, pamn-1, F34H10.4, Y73C8B.1, pnk-4, pqe-1, C30F12.2, mrpl-16, D2096.11, F58B3.4, sre-49, nlp-32, rpl-23, rnf-145, ppm-1.A, him-17,
W04G3.5, ant-1.4, panl-2, gcy-18, C05C8.1, rpl-34, mig-38, srj-24, dpf-5, Y54G11A.2, soap-1, ntl-2.1, isw-1, parg-1, ceh-84, nstp-4, octr-1, best-24, srt-20, gpc-1, sra-14, sqv-7, dhhc-4, C45G9.10, C13F10.7,
mut-7, chin-1, nath-10, lin-40, eif-2A, atg-2, srbc-52, sre-30, srb-4, vha-16, cmk-1, srab-3, dsc-1, tiar-1, F25F2.1, sre-28, C47E12.10, ZK792.4, sre-52, col-129, rps-4, lgc-38, srz-27, Y41C4A.9, sna-3,
unc-26, srd-39, tars-1, C09E9.1, zyx-1, grp-1, kap-1, kin-19, R144.11, rap-2, sre-21, sra-10, mrps-23, sre-12, tbc-11, fax-1, sra-25, rga-6, mec-12, srt-38, depd-5

Genes expressed here: WBPaper00006525 | enriched, WBPaper00040985 (9):
- srr-6 (ABC transmembrane type-1 domain-containing protein)
- sym-4 (WD repeat-containing protein 44)
- srw-138 (G-protein coupled receptors family 1 profile domain-containing protein)
- vav-1 (Protein vav;Protein vav-1)
- cul-3 (Cullin family profile domain-containing protein;Cullin neddylation domain-containing protein;Cullin-3)
- mig-23 (Nucleoside-diphosphatase mig-23)
- ttyh-1 (Protein tweety homolog 1)
- F54G2.1 (BAI1-associated protein 3)
- adss-1 (Adenylosuccinate synthetase)

Genes expressed here: WBPaper00006525 | enriched, WBPaper00037950 (13):
C07H6.2, dnj-10, erp-44.1, F01F1.15, F09E5.3, glrx-10, K10B3.1, nft-1, tag-96, tli-1, trhr-1, tsn-1, W01A11.1

Genes expressed here: WBPaper00006525; WBPaper00038444 (7):
anmt-1, cbpl-1, F13B12.1, hip-1, mdh-2, ptl-1, rtfo-1

Genes expressed here: WBPaper00006525 | enriched, WBPaper00051039 (7):
- dct-6 (Protein dct-6)
- got-1.2 (Aspartate aminotransferase, cytoplasmic)
- mec-5 (uncharacterized protein)
- rhr-1 (Ammonium transporter AmtB-like domain-containing protein)
- ucr-2.2 (Peptidase M16 N-terminal domain-containing protein)
- vha-15 (putative V-type proton ATPase subunit H 2)
- Y54G11A.7 (Tetratricopeptide repeat protein 38)

Genes expressed here: WBPaper00006525 | partial, WBPaper00006525 (4):
copb-1, F08F8.9, srd-36, syf-1

Genes expressed here: WBPaper00032329 (18):
mir-794 mir-243 mir-392 mir-45 mir-44 mir-59 mir-35 mir-84 mir-41 mir-75 mir-228 mir-51 mir-270 lin-4 mir-250 mir-355 mir-61 mir-42

Genes expressed here: WBPaper00025075 (4):
sulp-1, sulp-2, sulp-6, sulp-8

Genes expressed here: WBPaper00029055 (34):
- ccch-2 (C3H1-type domain-containing protein)
- let-607 (CREB-H transcription factor homolog let-607)
- efl-2 (Transcription factor efl-2)
- moe-3 (CCCH-type zinc finger protein moe-3)
- ceh-6 (Homeobox protein ceh-6)
- rop-1 (RNA-binding protein RO60)
- spe-21 (Palmitoyltransferase)
- sup-35 (Regulator of microtubule dynamics protein 1)
- nhr-181 (Nuclear Hormone Receptor family)
- mex-5 (Zinc finger protein mex-5)
- mls-2 (Homeobox protein mls-2)
- nhr-213 (Nuclear Hormone Receptor family;Nuclear hormone receptor family member nhr-213)
- nhr-44 (Nuclear hormone receptor family member nhr-44)
- rpn-13 (Proteasomal ubiquitin receptor ADRM1 homolog)
- fkh-2 (Forkhead box protein fkh-2)
- nhr-119 (Nuclear Hormone Receptor family)
- T06G6.5 (C2H2-type domain-containing protein)
- daf-19 (RFX-like transcription factor daf-19)
- K12H6.12 (C2H2-type domain-containing protein)
- tab-1 (Homeobox domain-containing protein)
- ceh-5 (Homeobox protein ceh-5)
- nhr-123 (Nuclear Hormone Receptor family)
- tbx-35 (T-box transcription factor tbx-35)
- ceh-9 (Homeobox protein ceh-9)
- ceh-49 (One cut domain family member)
- oma-2 (CCCH-type zinc finger protein oma-2)
- attf-6 (AT hook Transcription Factor family)
- ceh-83 (Homeodomain-only protein)
- sea-1 (T-box transcription factor 18)
- cey-3 (CSD domain-containing protein)
- lim-4 (LIM/homeobox protein lim-4)
- ceh-79 (Homeobox domain-containing protein)
- dct-13 (C3H1-type domain-containing protein)
- ceh-90 (Homeobox domain-containing protein)

Genes expressed here: WBPaper00029055 | enriched, WBPaper00026980 (5):
zfp-2, rpa-2, hmbx-1, dmd-5, W08E12.7

Genes expressed here: WBPaper00029438 (4):
- abf-1 (Antibacterial factor-related peptide 1)
- abf-3 (AntiBacterial Factor related)
- F10A3.4 (CUB-like domain-containing protein)
- spp-7 (Saposin B-type domain-containing protein)

Genes expressed here: WBPaper00034741 (5):
- inx-19 (Innexin-19)
- unc-7 (Innexin;Innexin unc-7)
- inx-5 (Innexin-5)
- inx-13 (Innexin)
- inx-21 (Innexin)

Genes expressed here: WBPaper00035424 (4):
F26C11.3, nlp-57, nssp-62, swah-1

Genes expressed here: WBPaper00035910 (11):
nas-2 nas-21 nas-23 nas-27 nas-28 nas-3 nas-33 nas-37 nas-6 nas-7 toh-1

Genes expressed here: WBPaper00044287 (14):
- F09G2.2 (Protein CNPPD1)
- magu-1 (MAGUK family)
- fcho-1 (FCH domain only protein 2)
- K07F5.16 (J domain-containing protein)
- Y105E8A.14 (E3 ubiquitin-protein ligase)
- pink-1 (Serine/threonine-protein kinase pink-1, mitochondrial)
- mvb-12 (Multivesicular body subunit 12A)
- jamp-1 (JNK1/MAPK8-associated membrane protein homolog)
- spsb-1 (B30.2/SPRY domain-containing protein;SPRY domain-containing SOCS box protein 1;SPRY domain-containing SOCS box protein 4)
- smim-14 (Small integral membrane protein 14)
- sbsp-1 (SMB domain-containing protein)
- ooc-5 (Torsin-like protein)
- bicd-1 (Protein bicaudal D homolog)
- C33A11.2 (Aa_trans domain-containing protein)

Genes expressed here: WBPaper00050037 (8):
sup-21, sup-24, sup-28, sup-29, sup-33, sup-34, sup-5, sup-7

Genes expressed here: WBPaper00053510 (10):
srb-17 srh-241 srh-7 sri-62 srj-23 srm-3 srm-6 sru-48 srz-54 str-143

Genes expressed here: WBPaper00054298 (10):
- lin-59 (putative histone-lysine N-methyltransferase lin-59)
- set-14 (SET domain-containing protein 14)
- set-17 (Histone-lysine N-methyltransferase set-17)
- set-3 (SET domain-containing protein 3)
- set-25 (Histone-lysine N-methyltransferase set-25)
- met-2 (Histone-lysine N-methyltransferase met-2)
- set-15 (SET domain-containing protein)
- set-26 (Histone-lysine N-methyltransferase set-26)
- set-29 (SET domain-containing protein)
- met-1 (Histone-lysine N-methyltransferase)

Genes expressed here: enriched, WBPaper00026980 (1166):
F15B9.10 usp28 C31H5.4 F57B9.1 mrpl-32 C49C8.1 clec-140 Y54E5A.5 sod-1 Y54G9A.5 T05A12.4 T23F2.5 B0496.2 clec-1 Y14H12B.1 ttr-6 ttr-25 pas-2 sec-20 Y79H2A.3 hsp-16.49 clic-1 C26F1.3 F29B9.5 Y95D11A.1
timm-17B.1 F59A2.5 phip-1 npl-4.1 pitp-1 F40F11.3 rps-3 mrps-9 fbxa-58 pas-6 W05H12.2 C07B5.2 Y39B6A.34 dylt-3 cap-2 aqp-7 T28H11.7 grl-9 cysl-2 ZK546.2 R02E4.2 F30F8.10 rpl-23A.2 snpn-1 nhr-63
tyr-4 ain-1 F58H10.1 M02F4.2 cox-7C acl-3 mrps-34 rnp-2 glb-1 pbs-1 gur-3 taf-9 fbxa-30 W03C9.5 flwr-1 T01E8.1 ife-3 T04A8.13 T05B11.7 C25G4.2 ddx-52 eef-1G F39E9.20 nlp-28 gen-1
ubc-18 C42C1.12 fbxa-197 F26B1.8 idhg-2 ssq-3 sym-1 ZK632.10 T07F12.4 mutd-1 C35B1.5 znfx-1 C24D10.4 daf-10 Y39A1A.3 sap-140 idpp-2 txt-14 Y71F9B.2 lin-3 ula-1 C33C12.4 arx-6 tmed-3 srw-22
wip-1 T03F1.11 dmsr-8 tom-1 D2096.7 F25B4.4 sams-4 bcl-7 R03H10.6 dad-1 rpl-22 nduc-2 T05G5.17 nuaf-7 praf-3 sup-46 dpy-30 mltn-12 skpo-3 mus-81 F26F4.12 F17E9.4 ndub-3 gras-1 F38B7.3
gtnt-8 Y49F6B.2 C55A6.6 T05C12.11 aat-9 nprl-3 nssp-74 nssp-44 cbd-1 panl-3 drh-1 rpl-35A cup-2 F59E12.6 pbs-3 pqn-18 C47G2.4 C46H11.3 lin-9 T20D3.6 F54D5.7 ppcd-1 rps-9 rps-16 C36A4.14
mrpl-4 ubh-1 hlh-15 gex-4 hsp-70 mrpl-53 arp-1 gpc-2 cyn-3 frg-1 ssq-2 phka-1 T04C10.11 ZC513.7 vap-2 dpsm-1 ykt-6 srdh-1 cept-2 fkb-1 lrpc-1 rpl-35 F23C8.13 tyr-2 cyb-3
hda-3 C42D8.9 nlp-30 marc-2 F35H10.6 asg-1 F28B3.6 icln-1 mmaa-1 pro-2 C44C11.6 lsm-6 icap-1 spi-1 C17C3.15 K10D2.5 F48G7.4 C25H3.3 nhr-61 F21F3.6 cks-1 fau-1 sar-1 F47B8.8 cox-4
crn-3 C35D10.8 T16H12.9 lron-10 phf-30 vps-11 rpb-8 F26D11.20 R148.7 otub-1 Y56A3A.2 srh-35 T01C3.11 pir-2 lgg-3 txdc-12.1 ulp-2 crn-1 F10E9.4 C24D10.3 epg-6 Y43F8B.7 F47G4.14 lpl-1 T20G5.8
exos-7 F10E9.5 lpd-5 B0334.20 F56F10.2 F26C11.1 tpan-1 atgp-1 phat-7 F14B8.4 rnh-1.2 nabp-1 T15H9.4 Y43F8B.3 vps-29 nud-2 hap-1 hal-3 cyp-42A1 suox-1 cri-3 C30H6.12 W04C9.2 der-2 swsn-2.2
CC8.2 cyc-2.1 lpd-6 pas-5 F09E5.9 F45F2.10 rpl-18A H12D21.11 M7.12 vha-14 nspd-3 mif-2 kvs-4 col-61 gla-3 tost-1 haps-1 T02G5.3 dsbn-1 rbm-34 sax-2 R07H5.9 pola-1 mrps-12 F42A9.17
heh-1 H14N18.4 ule-4 T07A9.12 kle-2 H06H21.37 grl-10 W02D3.4 fic-1 C02F5.5 Y105E8A.11 F15D3.5 B0361.9 T24B8.7 eelo-2 F11A3.4 fbxa-64 cnc-3 T08A9.13 cct-8 ethe-1 F31C3.6 Y57A10A.29 spt-4 F39E9.7
cox-6B npp-9 ascc-1 col-153 Y57G11C.3 T15D6.9 F18H3.1 cyn-11 lin-45 ndub-7 cri-2 spr-2 rpb-12 mdt-31 B0025.4 ril-1 F40A3.7 F30F8.9 F25H5.10 rbx-2 C08B11.9 nhl-2 bcc-1 W09C5.9 bcas-2
C05D10.4 W06B4.2 enu-3.6 Y42A5A.1 ubc-7 mrps-21 F07A5.4 spe-36 ZK899.1 F54C9.7 D1007.8 cdc-7 D2005.3 snu-13 hpo-18 nbs-1 Y43F8B.2 W03F8.4 glr-3 R08D7.5 C01B10.11 E02H1.6 Y57G11C.499 pkc-1 Y54G11A.9
C25A1.16 wrt-2 F13D11.4 F49C12.12 sorf-1 F40F8.3 gna-1 C48B6.2 tctn-1 sco-1 F58F12.1 pac-1 C52B9.4 C43E11.9 F46C8.8 wshc-5 ccf-1 F46F2.3 C34F6.10 Y53F4B.6 vps-60 F11G11.5 K04F1.1 lact-8 ttr-21
rpl-14 pir-1 K07A12.1 F55D12.5 clk-1 luc-7L fipr-21 C17F4.2 rbg-3 F10G2.1 rrsr-1 nspd-4 sike-1 ssq-1 F25G6.8 nspd-6 txdc-12.2 C16H3.3 mrps-6 tac-1 subs-4 R02D3.8 C34D4.4 C28H8.2 mdh-1
mig-5 C35C5.9 skr-17 Y69A2AR.14 daf-42 gnrr-2 nit-1 K09E2.3 F38A1.13 lgc-31 azin-1 cyn-7 Y37D8A.4 fbxa-161 crn-5 Y106G6D.8 erh-2 F32D8.3 tni-3 nspd-1 K05C4.2 C27A2.12 T06G6.3 pfn-1 clec-124
hsp-75 lap-2 M03B6.4 C01F6.15 T26C5.4 mrpl-21 Y95D11A.3 zmp-4 F15E6.9 F39E9.25 rpl-37A C15H9.9 math-38 sna-1 ndua-13 mrps-25 ttr-27 T25B9.1 B0001.4 hecd-1 smrc-1 far-2 T23B3.5 glrx-21 C28H8.3
rpl-37.2 nspd-2 lsm-7 C01G5.5 ZK546.19 F44E2.6 nspc-10 cyn-12 let-858 ZC404.2 F59D12.2 col-123 ttr-59 B0546.4 cct-2 ears-1 nola-3 ubc-9 F44E7.3 W01A8.2 F54F2.7 H01G02.1 fis-2 C16D2.1 rpl-37.1
dnj-23 Y17G7B.8 cnc-8 lim-9 lec-3 lsm-1 R08B4.3 eif-2gamma cdc-6 rpl-36A mev-1 cpn-4 F26E4.4 R11D1.13 F21A9.1 Y66H1A.9 F33D4.6 gst-2 fars-1 B0457.2 tct-1 mrpl-1 R10E4.1 nspg-4 arrd-17
prel-3 pfd-5 flp-18 emc-5 F39E9.19 bud-31 R09H10.6 ZK1236.9 nuo-3 rps-12 alh-6 unc-78 ZK1127.3 ubxn-6 maph-1.1 C16A3.6 nspd-5 rde-4 nhj-1 F30A10.2 rpb-3 Y54G9A.7 strl-1 C16A3.5 M6.11
C33D9.3 rfc-3 npp-27 nol-16 F39E9.21 Y73F4A.1 mdt-22 scrm-4 hrpl-1 mrpl-10 ttr-31 copg-1 R05A10.2 Y43H11AL.1 C02B10.3 kbrl-1 vacl-14 cars-1 ZC262.2 pfd-6 C14B1.2 Y34B4A.7 mai-1 dhod-1 rde-12
rsl-24D1 F29B9.11 gfl-1 C44C1.1 T07E3.3 slc-25A51 mdt-21 F15E6.3 ZK856.7 C34D4.3 rpl-21 tfbm-1 dbd-11 F53F1.2 mop-25.2 rpoa-12 F54D5.2 H14E04.3 F55A11.1 T18D3.1 ttr-53 mrps-33 cest-24 dli-1 Y19D2B.1
nlp-49 C53H9.2 F56D5.4 tipn-1 xbx-6 C36A4.10 Y48G9A.9 R10D12.13 gop-3 ist-1 mif-1 mrpl-55 T22B7.8 glt-3 gly-8 atg-13 M03B6.3 F25B5.5 pph-1 sam-4 chd-1 ttr-32 rps-18 natb-1 srg-69

Identifier: WBbt:0005772
Parent terms: is a organ; part of digestive tract; part of alimentary system
Child terms with annotated genes: intestinal lumen (1); intestinal cell (612); intestinal muscle (930)
